Organism: Arabidopsis thaliana
Source: Gene Ontology annotations
Aspect: molecular function
Evidence codes: IBA biological aspect of ancestor; IEA electronic annotation

Genes annotated directly (1):
- AT4G13720 (Inosine triphosphate pyrophosphatase family protein): enables, IBA; IEA

GO term: XTP diphosphatase activity
Catalysis of the reaction: XTP + H2O = XMP + H+ + diphosphate.
Identifier: GO:0036222
Synonyms: XTP pyrophosphohydrolase activity; XTPase activity
Parent terms: is a nucleoside triphosphate diphosphatase activity
